positive regulation of cardiac muscle hypertrophy
Xenopus laevis, Gene Ontology annotations

Any process that increases the rate, frequency or extent of the enlargement or overgrowth of all or part of the heart due to an increase in size (not length) of individual cardiac muscle fibers, without cell division.

Identifier: GO:0010613
Parent terms: is a regulation of cardiac muscle hypertrophy; is a positive regulation of muscle hypertrophy
Regulates: positively regulates cardiac muscle hypertrophy
Aspect: biological process
Evidence codes: IEA electronic annotation

Genes annotated directly (2):
- mtpn.L (myotrophin L homeolog): acts upstream of or within, IEA
- mtpn.S (myotrophin S homeolog): acts upstream of or within, IEA
